regulation of TORC1 signaling
Arabidopsis thaliana, Gene Ontology annotations

Any process that modulates the frequency, rate or extent of TORC1 signaling.

Identifier: GO:1903432
Synonyms: regulation of TORC1 signal transduction
Parent terms: is a regulation of TOR signaling
Regulates: regulates TORC1 signaling
Child terms with annotated genes: negative regulation of TORC1 signaling (1); positive regulation of TORC1 signaling (1)
Aspect: biological process
Evidence codes: IMP mutant phenotype

Genes annotated directly (1):
- LARP1a (LA RNA-binding protein): involved in, IMP PMID:33054972

Further genes annotated to more specific terms (2):
AT3G54130 SEH1H
